Organism: Danio rerio
Source: Alliance of Genome Resources disease annotations
Evidence codes: IEA electronic annotation

Associated genes (4):
- il6 (interleukin 6 (interferon, beta 2)): marker via orthology, IEA based on IL6 (Hsa)
- tnfb (tumor necrosis factor b (TNF superfamily, member 2)): marker via orthology, IEA based on TNF (Hsa)
- muc5d (mucin 5d): marker via orthology, IEA based on MUC5AC (Hsa)
- tnfa (tumor necrosis factor a (TNF superfamily, member 2)): marker via orthology, IEA based on TNF (Hsa)

Disease: corneal ulcer
Loss of epithelial tissue from the surface of the cornea due to progressive erosion and necrosis of the tissue; usually caused by bacterial, fungal, or viral infection.
Identifier: DOID:8463
Synonyms: Ulcerative Keratitides; Ulcerative Keratitis
Parent terms: is a keratitis; is a Ulcer; is a Eye Infections
